muscle cell cellular homeostasis (GO:0046716)
Danio rerio, FishEnrichr library GO Biological Process GeneRIF

Set type: genes linked to the term through PubMed papers that mention both

Genes (9):
fhl1b foxo1a nrg1 erbb2 smyd1a trim63a ppp3ca hspb7 gpc4
